XANTHOPTERIN
Homo sapiens, Probes & Drugs

Targets (8):
- ALDH1A1 (aldehyde dehydrogenase 1 family member A1): biochemical pActivity 4.55
- HPGD (15-hydroxyprostaglandin dehydrogenase): biochemical pActivity 4.55
- HSD17B10 (hydroxysteroid 17-beta dehydrogenase 10): biochemical pActivity 4.6
- KDM4E (lysine demethylase 4E): biochemical pActivity 5.45
- KMT2A (lysine methyltransferase 2A): biochemical pActivity 4.75
- MAPT (microtubule associated protein tau): biochemical pActivity 5.4
- MEN1 (menin 1): biochemical pActivity 4.75
- THRB (thyroid hormone receptor beta): biochemical pActivity 7.45
